Organism: Homo sapiens
Source: Rat Genome Database disease ontology annotations
Evidence codes: EXP inferred from experiment; IAGP association of genotype and phenotype; ISS sequence or structural similarity

Genes annotated directly (1):
- LMNA (lamin A/C): EXP from CTD; IAGP from ClinVar; IAGP from OMIM; 28 more

Disease: Charcot-Marie-Tooth disease type 2B1
A Charcot-Marie-Tooth disease type 2 that has material basis in homozygous mutation in the lamin A/C gene (LMNA) on chromosome 1q22.
Identifier: DOID:0110156
Synonyms: autosomal recessive axonal CMT4C1; autosomal recessive Charcot-Marie-Tooth disease type 2B1; Charcot-Marie-Tooth disease, axonal, autosomal recessive, B1; CHARCOT-MARIE-TOOTH DISEASE, AXONAL, AUTOSOMAL RECESSIVE, TYPE 2B1; Charcot-Marie-Tooth disease, axonal, Type 2B1; Charcot-Marie-Tooth disease, neuronal, Type 2B1
Parent terms: is a Charcot-Marie-Tooth disease type 2; is a autosomal recessive disease; is a Laminopathies
